# negative regulation of membrane repolarization during atrial cardiac muscle cell action potential (GO:1905001)

Organism: Homo sapiens
Source: miEAA, GO Annotations mature

microRNAs (1):
hsa-miR-328-3p
